# Neoplasm of the gallbladder

Organism: Homo sapiens
Source: Human Phenotype Ontology gene annotations

The presence of a neoplasm of the gallbladder.

Genes with this phenotype in their diseases (7):
- MST1 (macrophage stimulating 1): Primary sclerosing cholangitis (ORPHA:171, very rare)
- APC (APC regulator of Wnt signaling pathway): Familial adenomatous polyposis (ORPHA:733, very rare)
- ARSA (arylsulfatase A): Metachromatic leukodystrophy, adult form (ORPHA:309271, very rare)
- SEMA4D (semaphorin 4D): Primary sclerosing cholangitis (ORPHA:171, very rare)
- PSAP (prosaposin): Metachromatic leukodystrophy, adult form (ORPHA:309271, very rare)
- GPR35 (G protein-coupled receptor 35): Primary sclerosing cholangitis (ORPHA:171, very rare)
- TCF4 (transcription factor 4): Primary sclerosing cholangitis (ORPHA:171, very rare)

Identifier: HP:0100575
Parent terms: is a Abnormal gallbladder morphology; is a Biliary tract neoplasm
